# Charcot-Marie-Tooth disease axonal type 2Z

Organism: Rattus norvegicus
Source: Alliance of Genome Resources disease annotations
Evidence codes: IEA electronic annotation

A Charcot-Marie-Tooth disease type 2 that has material basis in heterozygous mutation in the MORC2 gene on chromosome 22q12.

Associated genes (2):
- Morc2 (MORC family CW-type zinc finger 2): implicated via orthology, IEA based on MORC2 (Hsa), Morc2a (Mmu)
- Morc2b (microrchidia 2B): implicated via orthology, IEA based on MORC2 (Hsa)

Identifier: DOID:0110181
Synonyms: Charcot-Marie-Tooth disease, axonal, autosomal dominant, type 2Z; CHARCOT-MARIE-TOOTH NEUROPATHY, TYPE 2Z; CMT2Z
Parent terms: is a Charcot-Marie-Tooth disease type 2; is a autosomal dominant disease
